Voltage-gated calcium channel alpha Cav2.2 (CACNA1B)
Therapeutic Target Database, successful target

Gene: CACNA1B
Synonyms: Voltage-gated calcium channel alpha subunit Cav2.2; Voltage-dependent N-type calcium channel alpha-1B subunit; N-type Ca2+ channel; Calcium channel, L type, alpha-1 polypeptide isoform 5; CACNA1B; Brain calcium channel III; BIII
Class: Voltage-gated ion channel
Function: Voltage-sensitive calcium channels (VSCC) mediate the entry of calcium ions into excitable cells and are also involved in a variety of calcium-dependent processes, including muscle contraction, hormone or neurotransmitter release, gene expression, cell motility, cell division and cell death. The isoform alpha-1B gives rise to N-type calcium currents. N-type calcium channels belong to the 'high-voltage activated' (HVA) group and are blocked by omega-conotoxin-GVIA (omega-CTx-GVIA) and by omega-agatoxin- IIIA (omega-Aga-IIIA). They are however insensitive to dihydropyridines (DHP), and omega-agatoxin-IVA (omega-Aga-IVA). Calcium channels containing alpha-1B subunit may play a role in directed migration of immature neurons.

Drugs by highest clinical status
Approved: Ziconotide (blocker); Hesperidin (inhibitor); LOMERIZINE (inhibitor)
Phase 3: Ralfinamide (blocker); Cilnidipine (blocker)
Phase 2: CNV-2197944 (blocker)
Discontinued in Phase 3: Ritanserin (blocker)
Preclinical: CNSB-004 (modulator)
Terminated: PD-157667 (inhibitor); PD-0204318 (antagonist); PD-29361 (inhibitor); TH-9229 (modulator)
Investigative: TROX-1 (inhibitor (gating inhibitor)); PD-151307 (inhibitor); PD-167341 (inhibitor); NSC-87509 (inhibitor); Conotoxin (blocker); GNF-PF-3464 (inhibitor); omega-conotoxin GVIA (blocker (channel blocker)); NSC-180246 (inhibitor); KYS-05090 (inhibitor); CPU-228 (modulator); PD-32577 (inhibitor)
